Organism: Aspergillus nidulans FGSC A4
Source: Gene Ontology annotations
Aspect: molecular function
Evidence codes: IBA biological aspect of ancestor; IEA electronic annotation

Genes annotated directly (1):
- ANIA_00591: enables, IBA; IEA

GO term: FMN adenylyltransferase activity
Catalysis of the reaction: ATP + FMN = diphosphate + FAD.
Identifier: GO:0003919
Synonyms: ATP:FMN adenylyltransferase activity
Parent terms: is a adenylyltransferase activity
